Organism: Mus musculus
Source: Gene Ontology annotations
Aspect: cellular component
Evidence codes: IBA biological aspect of ancestor; IEA electronic annotation; IMP mutant phenotype; ISO sequence orthology; ISS sequence or structural similarity; TAS traceable author statement

Genes annotated directly (7):
- Bax (BCL2-associated X protein): part of, ISS; IEA; ISO
- Ppif (peptidylprolyl isomerase F (cyclophilin F)): part of, TAS PMID:18309324; IMP PMID:31489369; ISS; IBA; 2 more
- Slc25a31 (solute carrier family 25 (mitochondrial carrier; adenine nucleotide translocator), member 31): part of, IMP PMID:31489369; IBA; IEA
- Slc25a4 (solute carrier family 25 (mitochondrial carrier, adenine nucleotide translocator), member 4): part of, IMP PMID:31489369; IBA; IEA
- Slc25a5 (solute carrier family 25 (mitochondrial carrier, adenine nucleotide translocator), member 5): part of, IMP PMID:31489369; IBA; IEA
- Spg7 (SPG7, paraplegin matrix AAA peptidase subunit): part of, ISS; IEA; ISO
- Vdac1 (voltage-dependent anion channel 1): part of, ISS; IEA; ISO

GO term: mitochondrial permeability transition pore complex
A protein complex that connects the inner and outer membranes of animal mitochondria and acts as a pore that can open transiently to allow free diffusion of solutes between the mitochondrial matrix and the cytosol. The pore complex is formed of the voltage-dependent anion channel (VDAC), the adenine nucleotide translocase (ANT) and cyclophilin-D (CyP-D).
Identifier: GO:0005757
Synonyms: mitochondrial PT pore complex; MPTP complex
Parent terms: is a pore complex; is a mitochondrial protein-containing complex; part of mitochondrial envelope
